Organism: Homo sapiens
Source: Harmonizome dataset Reactome Pathways 2014
Set type: pathway

Genes (65):
POLR2H, TAF3, TCEA1, NCBP1, CCNT1, TBP, CTDP1, NELFCD, POLR2L, POLR2C, GTF2H2, TAF9B, CCNH, TAF10, SUPT5H, TAF12, GTF2H4, ELOC, TAF11, CDK9, TAF4B, TAF9, POLR2K, POLR2J, POLR2I,
GTF2H1, POLR2G, RNGTT, NELFB, GTF2B, ERCC3, GTF2A1, CDK7, GTF2F1, NCBP2, POLR2E, POLR2B, POLR2F, ELOA, TAF4, GTF2A2, TAF5, TAF1L, SSRP1, RNMT, CCNT2, GTF2E1, SUPT4H1, TAF2, ERCC2,
ELOB, SUPT16H, MNAT1, TAT, GTF2E2, TAF6, POLR2D, TAF13, POLR2A, NELFA, GTF2F2, ELL, GTF2H3, TAF1, NELFE

Set: Transcription of the HIV genome
Link: http://www.reactome.org/PathwayBrowser/#/R-HSA-167172
